Organism: Homo sapiens
Source: KEA3, PhosD.All library
Content: substrates predicted by PhosD

Predicted substrates (15):
SHC1, SOX2, CHD3, AP2M1, EPS8, SOX5, DAB2, BCR, AP2S1, AP1M2, FERMT2, OSBPL11, SOX8, SPTBN1, SOX6

Kinase: AAK1 (AP2 associated kinase 1)
